Organism: Homo sapiens
Source: ChEA3, GTEx co-expression library
Content: the 300 genes whose expression follows the factor's most closely across GTEx samples

Co-expressed genes (300):
ID3, RBMS3, TNS2, ZFHX3, KLF9, FZD1, ZBTB16, AFF1, GGT5, FOXO1, ARRDC2, SMAD9, TMEM204, ACADL, BCAM, ESAM, UACA, KANSL1L, GJA4, ZBTB8A, MOCS1, PTPRG, FBXL3, PAFAH1B3, SLC12A4,
TINAGL1, PEAR1, GPX3, TCF7L1, CALCOCO2, CYBRD1, ARHGAP6, RHBDF1, CAV2, UTRN, CLN5, SNED1, NPNT, IMMP2L, FKBP5, HSPG2, PTPRM, HOOK3, EVC2, TSC22D3, SNX1, SMAD6, SOX13, PTPN21, ADCY9,
AFAP1L1, TMEM109, PARM1, HIPK3, ARHGEF17, WTIP, SCUBE3, C1QTNF1, KLF15, LATS2, LAMB2, SDC2, LIFR, WBP1L, COPZ2, SERPING1, LUC7L2, VIT, APBB2, PLVAP, VIM, TOB2, SCARF2, PGF, GSN,
TIMP3, SUN2, EPS8, IGFBP7, LAMA2, PXDC1, CRTC3, ST3GAL1, GREB1L, DNAJC5, PTPN9, GARRE1, GALNT18, LHFPL6, LTBP3, CAPN7, RGL3, PABPC4L, MRPS6, OSBPL9, RBPMS-AS1, C1orf198, PLPP1, RBMS2, EBF2,
TGFBR2, INPP5K, SLC7A6, CYP4B1, NKX2-1-AS1, ID4, TSPAN4, CREB3L2, MKLN1, GOLGA8R, DHRS3, SETMAR, NKX2-1, EPOR, ISM1, TG, SMAD7, ACVR1, LINC02242, RAMP2-AS1, PRDM16, PLSCR4, PIBF1, PDLIM1, PRELP,
SLC22A3, ARHGAP31, TBX2-AS1, CASKIN2, BRI3BP, RRAS, ESD, FTX, FIBIN, MAP3K13, FBXL19, CPQ, RAI2, TSHR, TMEM43, CFH, PLCE1, SMCO3, BOD1, ROGDI, PDGFRB, CYTH3, NPR1, PROS1, PIK3R2,
CALHM5, FZD8, MAP7D3, TMEM255B, EBF3, WWC2, FMOD, SH3D19, GOLGA8M, SFTA3, PRXL2C, LINC00310, UGGT2, REPS2, AFAP1L2, ZNF343, PLS3, PRDM11, TBX15, ABCA6, TPO, IGFBP6, SPEN, CLEC14A, PARD3B,
SHE, MYO1C, FIGN, TRERF1, CAVIN1, FOXO3, PRXL2B, JADE1, TMEM50B, FBLN5, CLCN3, ZC3H7A, SOD3, ADAMTS15, ITGB5, TIE1, GRK5, ZFAND5, WDR86, LIMD1, GINM1, SYDE1, KDR, SMAD4, RNPC3,
FHIP2A, ENG, CD151, STAMBPL1, EVL, SORBS3, RAB30-DT, RAB39B, IL15, CRLF1, LETR1, ARPC5L, ADAMTS9-AS2, VPS26B, FADS3, SAMHD1, RASSF4, ATP6V1A, COL23A1, CRYGN, REM1, GOLGA8H, LDLRAD2, SPRY4, MTR,
MFGE8, PKHD1L1, RNF217, CDC7, RELL2, ERG, YWHAZ, ARHGAP42, EPHA3, SFXN1, LNCNEF, NOX4, MEOX2, OTUB1, GPR19, GALNT15, RMST, ZNF70, PKDCC, REPS1, SAMD10, TBC1D8-AS1, TBC1D31, LINC00924, NOD1,
CLIC2, PDE8B, FZD4, SBDS, ATP6V1F, LONRF3, YAP1, SETD7, TMTC1, CMIP, CRIM1, PRTG, ITGA3, JPT1, C4orf33, EBF1, HRCT1, ARHGAP29, RFTN1, CALHM2, SLC4A8, COL18A1, CEBPD, TAF5L, STARD8,
ITGA7, FGD5, KATNB1, MLF2, CTF1, ACKR2, NECAP1, CYB5R3, MXRA8, OMD, BCAR3, PLXND1, SIDT1, SLC25A22, CKMT1A, ZDHHC1, PEF1, PAX8, PER1, PDGFRL, PCYOX1L, SIX5, PODN, MMRN2, PPIC

Transcription factor: ATOH8 (atonal bHLH transcription factor 8)
